Set: Ectrodactyly cleft palate syndrome
Species: Homo sapiens
Database: Enrichr library Rare Diseases AutoRIF ARCHS4 Predictions
Set type: genes associated with a disease
Resource: https://amp.pharm.mssm.edu/geneshot/

Genes (200):
ABCA12, ACTN1, ACTN4, ADGRF4, AGRN, AHNAK2, AJUBA, ALOXE3, AMOTL1, ANXA8, ANXA8L1, B4GALT2, BCAR1, C22orf23, CALML3, CALML5, CAPNS2, CD276, CDC42BPB, CDC42BPG, CDC42EP1, CDH3, CDSN, CELSR1, CEP170B,
CERS3, CHPF, CHST3, CLCA2, CLDN1, CNOT12, COL17A1, COL7A1, CPA4, CRYBG2, CSNK1E, CTNNA1, CTNND1, CWH43, DAB2IP, DAG1, DBN1, DDR1, DLG5, DMKN, DSC1, DSC2, DSC3, DSG1, DSG2,
DSG3, DSP, EFNB1, EPHA2, EPHB4, EPPK1, ERF, ESRP1, ESRP2, EVPL, EXT1, F3, FAT2, FBLIM1, FERMT1, FGFBP1, FLG, FLG2, FLNB, FSCN1, FZD6, GIPC1, GJB2, GJB3, GJB4,
GJB5, GJB6, GNG12, GPC1, GPR87, GRHL3, HAS3, HR, IFFO2, IL20RB, IRF6, IRS1, IRX4, ITGA2, ITGA3, ITGA6, ITGB4, ITGB5, ITPKC, IVL, JAG1, JUP, KCTD11, KIRREL1, KLF5,
KLK5, KLK7, KPLCE, KRT1, KRT14, KRT15, KRT16, KRT17, KRT5, KRT6A, KRT6B, KRT6C, KRT75, KRTDAP, LAD1, LAMA3, LAMA5, LAMB3, LAMC2, LCE1C, LCE2B, LCE2C, LCE2D, LGALS7, LGALS7B,
LIMA1, LRRC8A, LSR, LYPD3, MAP3K6, MDFI, MICALL1, MMP10, MYO1B, MYO1C, MYOF, NACC1, NDST1, NECTIN1, NFE2L1, NHSL3, NIBAN2, NOTCH3, NXN, PERP, PGLYRP3, PHLDA3, PKP1, PKP3, PLEKHG5,
PLS3, PLXNA1, PNLIPRP3, PPL, PPP1R13L, PTGFRN, PTHLH, PTK7, PTPN14, PTPRF, PTPRK, PXDN, RARG, RHBDF1, RIPK4, S100A14, S100A16, SACK1B, SACK1G, SACK1H, SBSN, SCRIB, SDC1, SDC4, SEMA3F,
SEPTIN10, SERINC2, SERPINB13, SERPINB5, SERPINH1, SFN, SH2D5, SH3BP4, SH3PXD2B, SHC1, SNX33, TACSTD2, TEAD2, TEAD3, TENT5B, TGM1, TINAGL1, TJP1, TNFRSF12A, TNS4, TP63, TRIM29, TRIP6, VAV2, WFDC5
